Molybdopterin molybdenumtransferases (MOEA)
Drosophila melanogaster, FlyBase gene groups

Identifier: FBgg0001116
Parent terms: subgroup of Transferases (TRFS)

Members (1):
- cin (cinnamon)
